GOMF_TRANSMEMBRANE_RECEPTOR_PROTEIN_KINASE_ACTIVITY
Mus musculus, MSigDB 2026.2.Mm, GO molecular function

transmembrane receptor protein kinase activity

Exact source: GO:0019199

Members (80):
Musk, Erbb4, Amhr2, Ephb1, Pdgfrl, Ephb6, Igf1r, Fgfr2, Tie1, Axl, Acvrl1, Ror2, Tgfbr3l, Tyro3, Bmpr2, Mup3, Ddr1, Met, Bmpr1a, Ros1, Erbb2, Fgfr4, Ret, Insr, Epha6,
Ephb4, Epha10, Ephb3, Nrp2, Mertk, Mup11, Ly6g6e, Nrp1, Tgfbr3, Epha3, Epha1, Tgfbr2, Mst1r, Acvr2b, Acvr2a, Epha2, Ltk, Epha4, Csf1r, Ntrk2, Kit, Flt1, Acvr1c, Fgfr1, Mup2,
Epha8, Bmpr1b, Ddr2, Fgfr3, Egfr, Epha7, Insrr, Flt3, Sostdc1, Pdgfrb, Acvr1b, Kdr, Ror1, Epha5, Mup1, Ephb2, Flt4, Ntrk3, Efemp1, Mup4, Fgfrl1, Tgfbr1, Acvr1, Hjv, Tek,
Pdgfra, Alk, Nrg2, Ntrk1, Mup5
